Organism: Rattus norvegicus
Source: miEAA, GO Annotations indirect mature

microRNAs (9):
- rno-miR-181c-5p
- rno-miR-34a-3p
- rno-miR-133a-3p
- rno-miR-144-3p
- rno-miR-203a-3p
- rno-miR-344b-1-3p
- rno-miR-195-5p
- rno-miR-199a-5p
- rno-miR-27a-3p

microRNA set: positive regulation of chemokine production (GO:0032722)
